Therapeutic Target Database, clinical trial target

Drugs by highest clinical status
Phase 1: OC-10X (inhibitor)

Function: Tubulin is the major constituent of microtubules. It binds two moles of GTP, one at an exchangeable site on the beta chain and one at a non-exchangeable site on the alpha chain.
Synonyms: Tubulin protein
Target: Tubulin receptor (TUBR)
